Organism: Homo sapiens
Source: Harmonizome dataset CCLE Cell Line Gene Expression Profiles
Set type: cell line
Association: gene-cell line associations by differential expression of gene across cell lines
Measurement: gene expression by microarray

High expression (358):
CUBN, CYP27C1, TCOF1, INE1, BEGAIN, RSRC1, DOCK11, ZNF417, TSC22D1-AS1, CFAP299, CHD5, FBXO44, MAP2K2, RBM27, ZDHHC8BP, NFAT5, SUGP2, CACNG7, SHOX2, EPHA4, PRPS2, CCDC190, RBM10, CLUH, SCNN1D,
AP2A2, PNPLA6, TLR8-AS1, EIF4G1, CDK16, TPTE2P6, PSMG4, ALG1, EBNA1BP2, DNAAF10, LTN1, MRPS2, DPYD, ZDHHC14, PRRC2A, LOC100507634, EMCN, NKX2-5, BCL7C, ADI1, SOCS6, MRM3, POMT1, CPNE7, DNTTIP2,
SYMPK, STEEP1, UBA1, RAB27B, CIZ1, ZBTB7A, IL27RA, SLC25A41, GTPBP6, ZNF629, KRABD4, CHD8, HARS1, MYPN, DFFA, PMPCA, PRND, PELP1, TOP1, CAPRIN2, ZNF182, SH3TC2, AGGF1, MSH3, KNDC1,
TUBB2A, UBE2U, NDUFB11, PTCD3, SEMA6B, TM4SF18, GTF2F1, BTC, NQO2, NRBP1, C5orf24, SLC25A35, NSMF, SRRM2, ZNF674, SF3B3, ATAD3A, DRC11, MYBBP1A, SH2D6, CDC25B, SLC45A1, DPP9, CARM1, BDP1,
DCAF6, ANKRD50, OSR1, EIF5B, DMWD, RGS5, ANAPC2, S100A5, SPG7, RNF207, ZFR, SUV39H1, REST, PRR7, PKN3, GGA3, SNHG3, BRINP3, NOP16, GRIN2C, SHC3, EDC4, AQP8, DHX29, THOC2,
BFSP1, PHLDB2, PDHA1, LHX1, DDIT4L, ZNF514, PKD1L1-AS1, ALDH7A1, HDAC3, SLC66A1LP, PIERCE1, PTPRF, CHRNA10, MRPS9, CLTC-IT1, PODNL1, SNHG7, WDR5, DNAJC13, HCN1, LINC00525, GTF3C1, ERCC6, ALDH4A1, KHSRP,
CDCA2, ASMTL, CEP19, TUFM, FBXO33, FEZ2, GIT1, MRPL41, FAM53C, ARHGDIG, MCHR1, YARS2, ETF1, YJEFN3, TAF1L, YLPM1, TRIP12, PPIG, FOXM1, PRRC2C, RGS4, NOC2L, SETD1A, GABRD, CDC34,
FANCB, TPRG1, LRCH3, DBF4B, ANKRD23, HEATR3, RTTN, EEF1AKMT1, KPNA6, RSPO4, GRIP2, MYH16, CCDC68, NDUFA10, DPP7, CRAT, TFAP2A, SUPT6H, LINC00685, KIRREL1, GEMIN5, EID2B, AMH, GFOD2, PODXL,
ZDHHC1, MLF2, TYSND1, SERPINB6, ADM5, FHIP2B, ARAF, RFX1, TANGO6, SH2B1, NKAP, ZMIZ2, SF3B1, CCDC22, NMT2, ERCC1, HCN2, PLPPR3, ADAM11, TOB2, NEURL4, ASIC3, GEMIN4, WDR43, TSPAN17,
MBD3, F2R, SRGAP1, TYMSOS, NGEF, USP5, ZNF217, DDX47, NFATC2IP, CCT3, WDR25, ILF3, XRCC2, TRPV1, STMN3, CCDC42, FAF2, AURKAIP1, UCN, SLC2A6, CCNO, ST6GALNAC6, KIF1C, CAD, CRTC2,
TLE2, DST, ZNF768, PDIA2, SDCCAG8, KCNJ14, EHMT1, DENND5B, THOP1, METTL8, ARHGEF19, HCG11, NFIC, CAVIN2, AHCTF1, UTP15, GAPVD1, KANK4, CCM2L, TUBB3, ERC1, FKBP10, ATXN2L, SGTA, SEMA3A,
LRRC47, NSD1, JOSD2, PHAX, CCNB1, SPRY4, IGF2BP3, AK1, H2AJ, MADCAM1, CHCHD3, TSPYL2, FASTK, NLN, BRD8, SUGP1, LINC00163, ZNF488, GALNT11, CYP4Z1, ACAD9, SNORA74A, GBF1, PYDC1, CRK,
USP36, EIF3M, TCF7, MLLT1, NR2F1, P2RX6, SNRNP70, SEMA3D, CADM2, TULP3, STK25, DHX34, FGF16, MIGA2, ZNF346, TUBGCP2, CCDC18, ROBO4, INTS13, GPR135, GRIPAP1, DOC2A, PRELID1, FBXW5, ADISSP,
CABIN1, DUS1L, ELAC2, TELO2, H2AC4, MRPL50, H2AC16, DNAH7, DNAJC7, RAVER1, NF2, DNER, SLC47A1, RTEL1, TPGS1, PPP1R10, MOK, FXR2, NELFB, DHRS11, H2BC14, NOL9, PDZD9, IGSF9B, TRERF1,
RIOK2, FARS2, TRUB2, BMERB1, TMEM220, GNB3, CTLA4, PRPS1L1

Low expression (140):
ARID1B, MFSD1, AGBL3, TRAV22, OR2H1, CLN8, DERL1, HEPACAM, COMMD3, SLURP1, LOC728175, INSL4, PRAMEF11, LEMD3, FUNDC1, LDHB, NMRK1, CPN1, PTGFR, FIGN, NELL2, GPC3, SC5D, ZFP42, CNR1,
TSG101, SESTD1, LOC152225, KDM6A, GCA, TRIQK, HOXD4, RAPGEF3, EGF, CFAP418, MAGEA8, LNP1, MAP2K1, ADCY5, LAMA3, METTL25, RAB6A, NCKAP1L, TMEM232, PPEF1, LOC100505515, PDGFRA, MBD2, FAM178B, SEL1L,
ESX1, CDH8, COL4A3, OXR1, C21orf91, TMEM167B, LOC100507140, DHRS7C, ELOA2, LTAP1, WIF1, MEIS1, TMIE, RLN1, OPN3, THAP9, KRT85, DOCK9, TUBA4A, DYNLT3, RNFT1, ADD3, PTPRD, OSTF1, CIMIP1,
CBLB, COL4A6, GLCCI1, LOC151760, ASAH1, SUGT1P1, ITIH6, KCNJ2, FKBP7, SLC22A3, CHGA, C3orf70, TCP11L2, QNG1, PANX1, ADGRE1, PLEKHA3, CPN2, SLC35A5, TMEM117, RBIS, ADH1C, SMIM21, ZNF600, GNA14,
ARRDC4, BOLA1, TESPA1, MITF, LRRCC1, ST6GALNAC3, MGC15885, RNF19A, COPB1, MGP, ARAP1, P2RY13, MIXL1, BTG1, IGLV3-10, SSX5, PKLR, IRAK4, TRIM63, ASCL3, OSTC, FAM13A-AS1, PRSS50, ATP2B2, ANGPTL6,
EBAG9, ATP2B1, CALN1, DUSP10, LRRC32, NCF4, KRT84, ERLEC1, EEIG2, FANCF, C16orf86, ADCYAP1R1, PREX1, CHL1, MACO1

Gene set: MIAPACA2
A immortal human cell line cell that has the characteristics: Human cell line derived from pancreatic cancer. TKG0227(Deposited from Tohoku Univ.) (Cell Line Ontology, CLO_0050101)
